Organism: Homo sapiens
Source: Enrichr library Rare Diseases GeneRIF ARCHS4 Predictions
Set type: genes associated with a disease
Resource: https://www.ncbi.nlm.nih.gov/gene/about-generif

Genes (200):
ABCC1, ABCD1, ABTB2, ACTN1, ACTN4, ADAM15, ADAM9, AKT1, AKT1S1, AMPD3, ANAPC2, ANKRD52, ANXA5, APH1A, ARHGAP31, ARHGEF11, ARHGEF2, ATP13A3, B4GALT5, BAX, BCL3, BLTP2, CALR, CAPN2, CAPNS1,
CAPZB, CARM1, CCDC71, CD151, CEBPB, CENPB, CERS2, CHMP4B, CHPF2, CLCF1, CMTR1, CNOT12, CRTAP, CTNNA1, CTSZ, CYFIP1, DLST, DRAM1, DUSP5, EHD1, EHD4, EIF3B, EIF4G1, ELF4, ERF,
ETF1, FAM120A, FLII, FLNA, FOSL2, FURIN, GALNT2, GANAB, GATAD2A, GCN1, GNB2, GPR84, GRAMD1A, GRINA, GRN, HDGF, HDLBP, HELZ2, HEXB, HMGXB3, HNRNPUL1, ICAM1, IER3, IL1RN, INF2,
INPPL1, IRAK1, IRAK2, ISY1-RAB43, ITGB1, ITGB5, KDM5C, KLF16, LAMP1, LASP1, LMNA, LMNB2, LRP10, LRRC59, MAFG, MAN2B1, MAPKAPK2, METRNL, MGAT1, MGAT4B, MICALL1, MMP14, MMP19, MOGS, MSC,
MYH9, MYO1C, MYO1E, MYO9B, MYOF, NACC1, NAGLU, NDST1, NECTIN2, NFKB1, NFKB2, NIBAN2, NINJ1, NOP9, NPLOC4, NUCB1, OGFR, P4HB, PALM2AKAP2, PDCD1LG2, PES1, PFKFB3, PHRF1, PI4K2A, PI4K2B,
PIEZO1, PIM3, PKM, PLAUR, PLCB3, PLEKHM2, PLOD3, PLXNB2, PNPLA6, PPARD, PPIF, PTBP1, PTPN1, PVR, PXDC1, RAB35, RAB5C, RAB7B, RAD23B, RAPGEF1, RELB, RHOC, RIPK1, RNF19B, RNH1,
RRBP1, S100A11, SART1, SBNO2, SCAF1, SDC4, SDF4, SEC61A1, SEPTIN9, SHC1, SLC39A7, SLC43A3, SLC4A2, SMG5, SNX9, SOCS3, SPHK1, SPSB1, SQOR, SQSTM1, SRC, SRXN1, STEAP3, SUPT6H, SURF4,
SZRD1, TAOK2, TBC1D2B, TFE3, TICAM1, TLN1, TMBIM1, TMED9, TMEM63B, TNFAIP2, TNIP1, TPD52L2, TPM4, TRAF1, TRIM25, TRIP10, TSPAN4, TUBB6, U2AF2, UBE2Z, UPF1, WDR1, YKT6, ZC3H12A, ZDHHC5

Gene set: Laryngeal cancer
